# aromatic amino acid metabolic process

Organism: Schizosaccharomyces pombe
Source: Gene Ontology annotations
Aspect: biological process
Evidence codes: ISO sequence orthology

The chemical reactions and pathways involving aromatic amino acid family, amino acids with aromatic ring (phenylalanine, tyrosine, tryptophan).

Genes annotated directly (1):
- SPOM_SPCC569.07 (aromatic aminotransferase): involved in, ISO

Further genes annotated to more specific terms (23):
his1, his4, abz1, trp3, tyr1, his6, SPOM_SPCC1672.01, SPOM_SPAC24H6.10C, his7, pha2, SPOM_SPBC1773.13, his2, trp2, SPOM_SPAP8A3.07C, qns1, aro2, his5, trp1, trp4, SPOM_SPAC56E4.03, aro7, his3, aro1

Identifier: GO:0009072
Synonyms: aromatic amino acid family metabolic process; aromatic amino acid family metabolism
Parent terms: is a amino acid metabolic process; is a carboxylic acid metabolic process
Child terms with annotated genes: aromatic amino acid biosynthetic process (21); aromatic amino acid catabolic process (1); 'de novo' NAD+ biosynthetic process from L-tryptophan (1)
